XBP1P1
Homo sapiens, miEAA, miRTarBase mature

microRNAs (36):
hsa-miR-1208, hsa-miR-135a-5p, hsa-miR-135b-5p, hsa-miR-1910-3p, hsa-miR-200a-5p, hsa-miR-200b-5p, hsa-miR-2682-5p, hsa-miR-3119, hsa-miR-34a-5p, hsa-miR-34b-5p, hsa-miR-34c-5p, hsa-miR-3616-5p, hsa-miR-4426, hsa-miR-449a, hsa-miR-449b-5p, hsa-miR-449c-5p, hsa-miR-4635, hsa-miR-4647, hsa-miR-4662b, hsa-miR-4704-3p, hsa-miR-4712-5p, hsa-miR-526b-5p, hsa-miR-548ao-5p, hsa-miR-548ax, hsa-miR-550b-3p,
hsa-miR-5585-5p, hsa-miR-573, hsa-miR-6511a-5p, hsa-miR-6721-5p, hsa-miR-6760-3p, hsa-miR-6806-5p, hsa-miR-6808-5p, hsa-miR-6893-5p, hsa-miR-770-5p, hsa-miR-873-5p, hsa-miR-940
